Organism: Macaca mulatta
Source: Gene Ontology annotations
Aspect: molecular function
Evidence codes: IBA biological aspect of ancestor; IEA electronic annotation

Genes annotated directly (1):
- LIF (LIF interleukin 6 family cytokine): enables, IBA; IEA

GO term: leukemia inhibitory factor receptor binding
Binding to an leukemia inhibitory factor receptor.
Identifier: GO:0005146
Parent terms: is a cytokine receptor binding
